lipid storage
Sus scrofa, Gene Ontology annotations

The accumulation and maintenance in cells or tissues of lipids, compounds soluble in organic solvents but insoluble or sparingly soluble in aqueous solvents. Lipid reserves can be accumulated during early developmental stages for mobilization and utilization at later stages of development.

Identifier: GO:0019915
Synonyms: lipid retention; retention of lipids; sequestration of lipids; storage of lipids
Parent terms: is a nutrient storage
Child terms with annotated genes: lipid transport involved in lipid storage (2); cholesterol storage (2); lipid droplet formation (13)
Aspect: biological process
Evidence codes: IBA biological aspect of ancestor; IEA electronic annotation; ISS sequence or structural similarity

Genes annotated directly (11):
- PLIN2 (perilipin 2): involved in, ISS; IBA
- PLIN5 (perilipin 5): involved in, IBA
- CIDEA (cell death inducing DFFA like effector a): involved in, IEA; IBA
- LOC100511343 (platelet glycoprotein 4): involved in, IBA
- APOC4 (apolipoprotein C4): involved in, IBA
- ADIG (adipogenin): involved in, ISS
- BSCL2 (BSCL2 lipid droplet biogenesis associated, seipin): involved in, IEA; IBA
- PLIN3 (perilipin 3): involved in, IBA; ISS
- STAT5A (signal transducer and activator of transcription 5A): involved in, ISS
- CIDEB (cell death inducing DFFA like effector b): involved in, IBA; IEA
- STAT5B (signal transducer and activator of transcription 5B): involved in, ISS

Genes annotated directly: involved in, IEA (10):
CRY1, FITM2, ANGPTL3, CIDEC, LRAT, FITM1, CRY2, NRIP1, LDAH, DGAT1

Further genes annotated to more specific terms (12):
- APOE (apolipoprotein E)
- AUP1 (AUP1 lipid droplet regulating VLDL assembly factor)
- CDS1 (CDP-diacylglycerol synthase 1)
- CDS2 (CDP-diacylglycerol synthase 2)
- DAB2IP (DAB2 interacting protein)
- MOSPD2 (motile sperm domain containing 2)
- PISD (phosphatidylserine decarboxylase)
- RAB40C (RAB40C, member RAS oncogene family)
- SMIM22 (small integral membrane protein 22)
- SOAT1 (sterol O-acyltransferase 1)
- STARD4 (StAR related lipid transfer domain containing 4)
- ZFYVE1 (zinc finger FYVE-type containing 1)
